# inositol-4,5,6-triphosphate 5-phosphatase activity

Organism: Schizosaccharomyces pombe
Source: Gene Ontology annotations
Aspect: molecular function
Evidence codes: IDA direct assay

Catalysis of the reaction: 1D-myo-inositol 4,5,6-trisphosphate + H2O = 1D-myo-inositol 4,6-bisphosphate + phosphate.

Genes annotated directly (1):
- syj1 (inositol-1,4,5-trisphosphate 5-phosphatase 1): enables, IDA PMID:15316017

Identifier: GO:1990648
Parent terms: is a inositol trisphosphate phosphatase activity
